Organism: Homo sapiens
Source: Enrichr library Enrichr Users Contributed Lists 2020
Set type: gene lists contributed by users
Resource: https://maayanlab.cloud/Enrichr

Genes (1056):
A2M, A4GNT, AAGAB, AAR2, ABCA5, ABCA8, ABCC6, ABCD4, ABL2, ACAP2, ACOT8, ACOX2, ACOX3, ACSF2, ACTR2, ADAM22, ADAM32, ADAMTS13, ADAMTS17, ADAMTS20, ADAMTS6, ADAMTS8, ADAT2, ADCY2, ADCY8,
ADGRG1, ADGRG3, AFF3, AFP, AGBL1, AGBL5, AK2, ALOX5AP, ALPK3, AMY1A, AMY1B, AMY1C, AMY2A, AMY2B, ANAPC4, ANK1, ANK2, ANK3, ANKIB1, ANKRD1, ANKRD28, ANKRD44, ANXA8, ANXA8L1, AP1G1,
AP3D1, AP4E1, APOB, APOO, APPL1, AR, ARFGEF2, ARHGAP1, ARHGAP19, ARHGAP21, ARHGAP26, ARHGEF37, ARMC1, ARNT2, ARPC4, ARRDC2, ART1, ARVCF, ASB2, ASIC5, ASPN, ASXL2, ATP10A, ATP13A2, ATP13A3,
ATP13A4, ATP9B, ATPAF1, ATRNL1, ATXN3, ATXN7L1, AUH, AVPR1A, AXIN1, B3GAT3, BANF1, BCL10, BCR, BDNF, BLVRA, BMP1, BMP2, BMPR2, BROX, BRPF3, BRSK2, BRWD3, C1QTNF3, C4BPA, C8orf44-SGK3,
CABIN1, CABLES1, CACNA1C, CACNA1E, CACNA1G, CACNA1H, CACNB2, CADPS, CALCR, CALML3, CAMK2A, CAMK2D, CAMKK1, CAND2, CAPN5, CAPN9, CAPRIN1, CAPRIN2, CASP2, CASP9, CASR, CBFA2T3, CBX8, CCDC18, CCDC30,
CCDC42, CCDC50, CCDC77, CCDC83, CCM2L, CCNY, CCR6, CD163, CDCP2, CDH23, CDHR3, CDK18, CDKN1A, CENPO, CENPU, CEP128, CEP170B, CEP192, CEP250, CEP85, CEPT1, CFAP69, CFD, CFTR, CGGBP1,
CHCHD1, CHCHD7, CHD2, CHD7, CHFR, CHIC1, CHST10, CHSY1, CIB3, CISD2, CKAP2L, CLASP1, CLCA2, CLCN1, CLDN14, CLDN16, CLDN18, CLDN20, CLDN25, CLDN8, CLEC16A, CLN6, CMBL, CMC2, CMYA5,
CNN3, COBL, COL14A1, COL1A2, COL2A1, COL9A2, COLGALT2, COX10, CPEB3, CPN2, CPNE3, CPNE7, CPNE8, CPS1, CPT1A, CR1, CR1L, CREB1, CRISP2, CROCC, CRTAC1, CRYBG3, CRYGN, CSGALNACT1, CSGALNACT2,
CSRNP3, CST7, CTDSPL2, CTNND1, CTNS, CUL2, CUL4B, CYP1B1, CYP26B1, DAB2, DACT2, DAGLA, DAPK2, DAZAP1, DBR1, DCAF10, DCBLD1, DCLK1, DCSTAMP, DDB1, DDC, DDIT3, DDX47, DENND4A, DENND4C,
DENND5B, DENND6A, DEPDC1, DESI2, DGKZ, DHCR7, DHX58, DIO2, DLX5, DMRT1, DNAH9, DNAI1, DNAI2, DNAJC21, DNAJC6, DNAJC8, DNAJC9, DNLZ, DNMBP, DNMT3B, DOCK2, DOCK4, DOK6, DPCD, DPH5,
DPP9, DRC11, DUS1L, DUSP4, DUSP8, DYNC1I1, DYNC2H1, DYRK1A, DZANK1, E2F5, EDA, EDC3, EDEM1, EDEM3, EFNA5, EFNB1, EGLN3, EGR4, EHMT1, EIF3A, ELF3, ELK4, ELP4, EN1, ENKD1,
EOMES, EPHB1, EPS8, ERP27, ETNPPL, ETV1, ETV5, EXOC5, EXOC6B, FABP5, FABP5P3, FADS1, FAM124B, FAM13A, FAM167A, FAM168A, FAM178B, FAM184A, FAM3D, FAM76A, FAM91A1, FANCD2, FAT4, FAXDC2, FBXO30,
FBXO33, FBXO39, FBXO6, FCAMR, FCGBP, FCRL2, FDFT1, FER1L4, FGD3, FGF13, FGF8, FGFBP1, FHOD1, FILIP1L, FKBP5, FLOT2, FN3KRP, FNBP1, FOXK2, FREM3, FRK, FSD2, FUBP3, FUCA2, FUT7,
G0S2, GAB1, GABBR2, GABPA, GABRD, GAD2, GAL, GALNT5, GAPDH, GAS2, GATA5, GATA6, GBP4, GBP7, GC, GCG, GCNT4, GCOM1, GDAP1, GDF5, GDPD4, GFI1B, GFM2, GJA8, GLCCI1,
GLCE, GLI1, GLI2, GLS, GLYCTK, GNA12, GNAZ, GNB4, GNL2, GOLPH3L, GPATCH1, GPATCH2, GPER1, GPNMB, GPR156, GPR68, GRID1, GRIP1, GRM2, GRM7, GRPEL2, GSC, GTF2H4, GTF2IRD1, GTPBP6,
GTPBP8, GXYLT1, GYG1, GZMK, HCRTR2, HDAC1, HDX, HECTD2, HECTD4, HELQ, HERC2, HERC4, HESX1, HHIP, HMCN1, HOMER1, HOXA6, HOXD10, HRH2, HRH3, HSP90B1, HSP90B2P, IBSP, ID4, IDH2,
IFI27, IFI27L1, IFI27L2, IGHMBP2, IGSF9, IKZF2, IL17F, IL1RN, IL20RA, IL22, IL36R, INO80, INO80D, INPPL1, INSC, INTS8, IPO13, IQCB1, IRAK2, IRF2, IRF5, ISM2, ITFG1, ITGA9, ITGB3BP,
ITPA, JAK2, JKAMP, JMJD7, JSRP1, JTB, KALRN, KANSL1L, KCNMA1, KCNN2, KCNQ3, KCNT1, KCNT2, KDM5B, KDM6A, KDM7A, KDSR, KEAP1, KHDRBS1, KHDRBS2, KHDRBS3, KIAA0232, KIAA1671, KIF14, KIF1A,
KIZ, KLC4, KLHDC10, KLHL35, KPNA7, KREMEN1, KRT10, KY, LAD1, LAMC3, LBH, LBR, LDB2, LDB3, LDLRAD4, LEPROT, LGALS8, LGI1, LHX9, LIN54, LIN9, LLGL2, LLPH, LMO2, LMO3,
LMO4, LMX1B, LONRF1, LPAR1, LPIN2, LRAT, LRCH1, LRFN5, LRP1B, LRP2, LRP2BP, LRRC34, LRRC42, LRRC43, LRRC4C, LRRC8A, LRRFIP1, LSM11, LSMEM2, LUC7L2, MACF1, MADD, MAFF, MAGI2, MAP1A,
MAP3K8, MAP7D3, MAPK10, MAPK6, MAPT, MBNL2, MBNL3, MCM3AP, MDM2, MED15, MED16, MED29, MED31, MEIS2, MET, MGA, MGAT4C, MIA3, MIB1, MITD1, MITF, MKRN3, MMP9, MOCS1, MORN2,
MOS, MPHOSPH10, MPHOSPH8, MPL, MPST, MRPL1, MRPL54, MRRF, MSI1, MSN, MTHFD1L, MTMR1, MTMR10, MTMR9, MTNR1B, MTRF1, MTUS2, MTX2, MYL3, MYLK3, MYLK4, MYNN, MYO10, MYO15B, MYO1D,
MYO9B, MYOCD, MYOD1, MYOF, MYOM1, MYZAP, N4BP1, NAA11, NAA16, NACA, NAIF1, NBEAL2, NCBP3, NCOA2, NDST3, NDUFA11, NDUFB2, NDUFB6, NDUFC2, NDUFC2-KCTD14, NEDD4, NEK7, NEURL1, NFAT5, NFIA,
NFKB2, NHLRC2, NHLRC3, NID1, NIM1K, NIN, NKX2-6, NME4, NOC3L, NOL8, NOTUM, NPM2, NPM3, NPVF, NPY1R, NPY5R, NR0B1, NRAP, NRARP, NRBP1, NRK, NRSN1, NRXN3, NSDHL, NTNG1,
NTNG2, NTS, NTSR1, NUAK1, NUDT16L1, NUDT19, NUDT7, NUDT8, NUFIP2, NUMBL, NUP210, NUS1, NWD2, OBSCN, OGFOD2, OGT, OLA1, OPN4, OPRK1, OSBPL2, OSBPL5, OSGEPL1, OSTM1, OSTN, OTUD7A,
OTUD7B, OXGR1, OXSM, P2RY2, PACSIN1, PACSIN2, PACSIN3, PAK4, PAMR1, PAN3, PAQR8, PARP1, PARS2, PATL1, PBX1, PCDH15, PCF11, PCGF5, PCSK5, PCSK6, PDCD2, PDCD6, PDCD7, PDCL3, PDE10A,
PDE3A, PDE4B, PDIA3, PDIK1L, PDLIM5, PDZK1IP1, PER3, PEX10, PEX5, PFDN1, PFKFB4, PGBD5, PGM2L1, PHF20, PHLDA2, PHOX2A, PHPT1, PIGV, PIK3C2B, PIK3R4, PKD2, PLA2G1B, PLAGL2, PLEK, PLEKHA5,
PLIN3, PLK3, PLOD2, PLXDC1, PLXDC2, PMFBP1, PNISR, POC1B, POLDIP2, POLL, POLR2M, POLRMT, POM121, POM121B, POM121C, POU2F3, POU6F2, PPARG, PPAT, PPCDC, PPEF1, PPEF2, PPP1R10, PPP1R21, PPP1R3B,
PPP1R9B, PPP2R3A, PPP2R3B, PPP3CA, PPT1, PRDM10, PRKCA, PRKCI, PRKRIP1, PROK1, PRPF3, PRPF38B, PRPF39, PRPS2, PRRX1, PSD3, PTPMT1, PTPN1, PTPRA, PTPRT, PUS1, PUS7L, R3HDM4, RAB17, RAB21,
RAB22A, RAB23, RAB33B, RAB40C, RAD18, RAD52, RAD54L2, RALGAPB, RASAL3, RASD1, RASL10B, RBFOX1, RBL1, RBM15B, RBM24, RBPJ, RC3H2, RGS14, RGSL1, RHNO1, RIMKLB, RITA1, RMDN3, RNASEK, RND3,
RNF213, RNF217, RNF7, RNPEPL1, RPGRIP1L, RPH3A, RPL28, RPL35A, RPL38, RPS14, RPUSD3, RRM1, RSPH9, RUNX1T1, RWDD3, RXFP1, RYR2, S1PR1, S1PR4, SAFB2, SARDH, SCHIP1, SCLT1, SCN3B, SCN9A,
SDAD1, SDSL, SEC13, SEC16A, SEC62, SELP, SEMA3G, SEMA4G, SEMA6D, SEMA7A, SERPINA10, SERPINE3, SERTAD2, SETDB2, SF3B4, SFI1, SFMBT1, SFXN2, SGIP1, SGK1, SGK3, SGSM2, SH2B3, SH3PXD2A, SH3RF2,
SHC3, SHC4, SHCBP1, SI, SIDT2, SIK3, SIPA1L2, SIRT3, SIRT4, SLC10A4, SLC13A1, SLC17A6, SLC20A2, SLC22A15, SLC22A16, SLC22A2, SLC22A4, SLC24A1, SLC24A3, SLC25A37, SLC25A42, SLC26A11, SLC26A8, SLC26A9, SLC29A3,
SLC2A5, SLC2A9, SLC30A6, SLC34A1, SLC35F4, SLC37A2, SLC39A12, SLC39A5, SLC39A6, SLC41A1, SLC41A3, SLC44A3, SLC45A4, SLC4A7, SLC4A9, SLC5A3, SLC5A8, SLC60A2, SLC6A20, SLC7A11, SLC7A14, SLC7A3, SLC8A1, SLC8B1, SMAD9,
SMARCA2, SMARCAL1, SMARCC1, SMARCE1, SMCO3, SMCO4, SMOC1, SMPD3, SMPDL3A, SMPX, SMURF2, SMYD5, SNAP47, SNAPC5, SNED1, SNRPA1, SNRPC, SNRPG, SNRPGP15, SNX19, SNX30, SNX33, SNX7, SORBS1, SORCS1,
SPARCL1, SPATA1, SPATA18, SPATA20, SPATS2, SPATS2L, SPC25, SPECC1, SPIRE1, SPNS2, SQLE, SRC, SSH1, SST, SSTR4, STAMBP, STARD3NL, STC1, STEAP3, STK3, STK38, STRAP, STYK1, SUCO, SUGP2,
SUMF1, SUSD3, SUSD6, SWI5, SYCE3, SYDE1, SYNJ2, SYT14, TADA2A, TALDO1, TANC1, TARBP1, TBC1D1, TBCK, TBR1, TBX15, TDRD6, TEC, TECRL, TENM3, TERT, TET1, TEX14, TEX36, TH,
THSD4, TIAM1, TIMM10B, TIMM17A, TIMM22, TIPRL, TLE3, TLR5, TMC5, TMEFF2, TMEM114, TMEM128, TMEM131, TMEM141, TMEM14A, TMEM181, TMEM184A, TMEM207, TMEM234, TMEM26, TMEM278, TMEM52, TMEM63A, TMEM70, TMEM81,
TMEM94, TMLHE, TMOD4, TMPRSS2, TMPRSS9, TNC, TNFRSF14, TNFRSF19, TNIK, TOPBP1, TP63, TPD52L2, TPM1, TRAK2, TRAPPC3, TRAPPC9, TRIM47, TRIP12, TRPC6, TRPC7, TRPM7, TSHZ2, TSPAN4, TSPAN7, TSPEAR,
TTC19, TTC39A, TTLL11, TTN, TTYH3, TUBGCP4, TXNL4A, TYW3, UBA2, UBE2D3, UBIAD1, UBR1, UGT2A1, UHRF2, UMODL1, UNC5C, UNC79, UNC93B1, UPK1B, USE1, USP10, USP24, USP31, USP44, USP53,
USP54, UTRN, UTS2B, VDR, VGLL1, VIP, VIPAS39, VPREB3, VPS13B, VPS13C, VPS29, VSTM2L, VTI1A, VWA5B1, VWA5B2, WAC, WASF2, WBP4, WDR5, WDR89, WDR90, WFDC8, WNT9A, WWC2, XKR6,
XKR7, XKR8, XPO1, XPO4, XPO5, XPO6, XRCC3, XYLT1, YAP1, YBX1, YES1, YLPM1, YTHDC2, YWHAQ, ZBTB37, ZC3H7B, ZCCHC24, ZDHHC18, ZDHHC23, ZEB2, ZFHX4, ZFPM2, ZHX2, ZIC3, ZIC4,
ZMAT5, ZNF106, ZNF276, ZNF398, ZNF598, ZSWIM8

Gene set: CHICK MYOPIA
